# ZNF550 (zinc finger protein 550)

Organism: Homo sapiens
Source: ChEA3 tissue library, upper GI
Content: genes co-expressed with the factor in samples of this tissue

Co-expressed genes (300):
AC098826.5, CTD-2313N18.7, RP11-303G3.6, OR5BK1P, HHATL, RP11-141C7.5, RP11-84A14.6, MRPL35P3, AC010642.2, ANKRD20A17P, MYBPC1, CH17-478G19.2, RP11-369J21.13, RP11-274B21.13, TTN, ACOT6, CTD-2285G11.1, OR8T1P, CTD-2547E10.6, RP11-403I13.9, AP005242.1, MT1DP, ANTXRL, AC096579.13, PRSS51,
PPP1R2P1, GPR79P, AQP2, AC007272.3, CYP4A26P, CYP4F25P, RP11-69H7.2, PDZK1P1, ANTXRLP1, PGBD4P3, SAA2-SAA4, RP11-848G14.2, RP11-1036E20.7, IGHGP, DPPA2P4, SAA4, AL450992.6, RP11-23J9.6, AC027682.1, TRGV2, KRTAP5-2, BMS1P3, RP11-885B4.2, RBMY2BP, CLDN34,
WHR1B, RP11-403P17.5, AC131097.4, XXBAC-BPG32J3.20, RP11-495P10.10, RP11-1221G12.2, MED28P7, OR7E28P, C5orf67, SIGLEC22P, RPL23AP1, RP11-100G15.12, NBPF5P, OOSP1, IFITM4P, LDC1P, RP11-702H23.2, RP11-73B2.6, AC003958.1, KRT41P, RP3-511B24.5, UBE2L4, RP11-392E22.5, TSSK1B, RBMY2CP,
RBMY2DP, IGKJ2, TUBA3E, TRBV27, RP11-55J15.2, NUP210P3, RP11-58C22.1, DEFB109B, AGAP13P, BMS1P7, AC114737.3, TRIM17, PCBP2P1, TRGV1, IGKJ1, RP11-15B24.3, RNY4P13, GRIFIN, DDIT4L, AC018804.6, GCSHP3, RP11-236F9.2, FAM25BP, HCG22, AC004381.8,
SNX18P26, RNF2P1, TUBA3D, HPD, RP11-262H14.11, SPTLC1P1, XXBAC-BPG181B23.6, RP11-690I21.3, TMSB4XP6, TSSK2, RP11-157L3.6, MYH7, AC010547.9, ADAM21, PARP4P3, RP11-96A1.4, SFTA3, AP002884.2, RP11-231I13.2, DUXAP8, SPDYE18, RP11-50E11.2, RP11-404P21.9, RP11-193F5.4, RP11-132M7.2,
CATSPERZ, RP11-645C24.4, UBE2L2, BP-2171C21.2, IMPA1P1, NBPF7P, OR6E1P, ORM1, RP5-1173I20.1, RP11-106M3.2, RP11-23J9.7, NUS1P2, OR1H1P, C3orf85, FAM91A3P, TPBGL, OR52V1P, REG3G, IGKJ4, ANKRD18CP, RP3-465N24.5, AC144568.4, KRT18P7, BMS1P21, MRPS6P2,
OR5BT1P, MAGEB17, FRG2KP, AC007389.1, UMOD, RP11-403I13.4, RP11-192N10.2, FAM238A, TRGV3, TRGV4, PFN1P10, ZNF705EP, PKD1L3, AC073464.7, ST3GAL1P1, XX-FW81066F1.2, RP11-119F19.4, NLRP3P1, CACNA1S, CALML3, KRT18P60, RP11-403F21.4, LMO7DN, YTHDF3, HNRNPA1P7,
RP11-65N13.6, CTC-250P20.2, RP11-81A22.5, DRC11L, KRT37, RP11-119D9.4, IGKV1D-33, OR6F1, DPYS, IGHE, RPL29P23, FAM90A12, RAB40AL, CDRT15, RP11-402G3.5, SYT14P1, MYOT, CSPG4P13, RP11-343C2.9, AC093724.2, CTD-2575K13.6, PPP1R2, KCNK4, CYP2G1P, ZP3RP,
SIGLEC6, AF001550.9, RP1-172N19.1, OR5BA1P, RP11-508N22.9, RP11-402G3.3, EIF4BP2, UOX, RBBP4P2, UBE2Q2P11, TRGV5, AKR1C8, RP11-12A20.11, RP11-723O4.3, RP11-346M5.1, RP11-119J18.1, SERTM2, CAPN3, RP13-210D15.9, AC055876.1, AC092835.2, FGL1, CDRT15P1, CEACAM20, CPO,
SLC25A24P1, ENPP7P4, GAPDHS, LILRA3, KRT8P47, TP53TG3D, VWFP1, HSFY2, RBMY2AP, LDHAL6B, FAM187B2P, ZBTB32, FDPSP7, MAL2, IGKV3OR2-268, NRN1L, CLCA3P, HSD3BP5, GOLGA8M, RP11-506K19.1, RP13-228J13.10, IFNWP19, HMGN2P27, AC012501.3, MT1CP,
RP13-210D15.4, LRRC37A15P, PRAC2, SPATA20P1, RP11-613H2.1, BPIFB9P, ENPP7P3, RP11-551L14.8, OR52H2P, AL365273.1, RP1-172H20.4, CTD-2007N20.1, RNASE2, C3orf80, RP11-474N8.9, OR10AB1P, HMGN2P35, AC068279.3, RP11-440I14.4, BLID, KRT8P46, SLC6A21P, MALL, ULK4P2, CSPG4P5,
FAM25A, RPL23AP51, RP11-605P22.1, IGKJ3, CRP, RP5-1065J22.4, RP11-454P7.3, RP11-433C9.3, RP11-741G21.1, RNF126P1, RP11-382B18.5, GS1-259H13.13, FAM25C, PRR13P1, OR2C3, IL9RP3, PRSS44P, HCG27, RP11-184J23.2, RP11-343C2.7, RP11-618P13.1, FAM25G, RP11-123K3.4, GKN3P, PCBP2
